DG(22:5n6/0:0/20:4n3)
Homo sapiens, Harmonizome dataset HMDB Metabolites of Enzymes

Link: http://www.hmdb.ca/metabolites/HMDB56362
Set type: metabolite
Association: protein-metabolite associations by manual literature curation
Measurement: association by literature curation

Genes (108):
PLCH2, PITPNM1, AGK, DAGLA, BRAF, PRKD3, AWAT2, SGMS2, TRPC3, DGKQ, PNLIPRP3, UNC13A, PNPLA2, LIPC, PLCB2, VAV3, PNLIP, PRKCA, PLCE1, PRKCB, PLCB3, RASGRP4, DGKE, CDC42BPB, PGS1,
PLCB4, MYO9B, GMIP, PCYT1A, ARHGAP29, ARHGEF2, DGKD, PNPLA3, DGAT1, LIPG, TRPC7, DGKH, CDC42BPA, PNLIPRP2, PLEKHM3, DAGLB, TNS2, PLPP2, DGKG, PRKCQ, LIPF, PNLIPRP1, GAL3ST1, DGKK, SLC27A1,
PLEKHM1, SGMS1, STAC3, CDS2, CDC42BPG, KSR2, UNC13B, PRKCD, RAPGEF2, PNPLA4, PLCD4, PRKCE, MOGAT3, RASGRP1, PLCZ1, LIPE, PLPP3, CEL, PLCD1, ARHGEF28, LPL, PRKCG, PLCB1, DEF8, PLCH1,
PLCG2, RASGRP2, AWAT1, ARHGAP45, DGKB, MOGAT1, KSR1, PRKCI, CIT, ROCK2, PRKCH, DGKA, CDIPT, TRPC6, ROCK1, PLCD3, CHPT1, PLPP1, UNC13C, VAV2, PRKCZ, RAF1, CDS1, AKAP13, DGKI,
MOGAT2, RASSF1, PLCG1, DGAT2, PRKD2, DGAT2L6, PRKD1, ARAF
